Organism: Homo sapiens
Source: Enrichr library Orphanet Augmented 2021
Set type: genes associated with a disease
Resource: http://www.orphadata.org/

Genes (101):
AAAS, AAR2, AATF, AC083899, ATIC, BCL2L12, BORA, BYSL, CDPF1, CHTF8, COG4, COLGALT1, CPNE1, CPSF3, CTNNBL1, DCPS, DDOST, DDX41, DPAGT1, DPP3, DUS2, EDC3, EEF2KMT, EEFSEC, EFTUD2,
EIF3D, ELAC2, ERAL1, ESYT1, FAM86C1P, GANAB, GLE1, GMPPA, GTF2H4, GTF3C2, HGH1, HMBS, IMMT, INTS5, INTS9, KARS1, MED27, METTL13, MRM1, NAT10, NCAPD2, NHEJ1, NOB1, NOP2, NRM,
NUP188, NUP62, PFN1, POC1A, POLA2, PPP2R5D, PSMD13, QARS, RANGRF, RFXANK, RIC8A, RNF25, RNF26, RPAP1, SAP130, SARS2, SCAMP3, SEC24C, SF3B4, SHKBP1, SLC16A13, SLC25A1P5, SMARCAL1, SND1, SNRPA,
SNX17, SUV39H1, TACC3, THAP8, TMEM39B, TRAIP, TRAPPC1, TTC27, TTC9C, TTI1, TWNK, UBAP2L, UBL7, UNC45A, USP39, UTP14A, UTP4, VIPAS39, WDR46, WDR53, WRAP53, ZC3HC1, ZKSCAN4, ZNF174, ZNF691,
ZSWIM3

Gene set: Schimke immuno-osseous dysplasia ORPHA:1830
